Organism: Mus musculus
Source: Enrichr library MGI Mammalian Phenotype 2017
Set type: genes associated with a phenotype

Genes (196):
Hba, Vezf1, Pkd2, Foxm1, Zbtb7a, Adgra2, Mfn2, Rb1cc1, Zfpm2, Spi1, Atmin, Rela, Osr1, Ubc, Tbx3, Ryr1, Ate1, Tctn1, Met, Syna, Adm, Rxra, Prox1, Myh10, Ramp2,
Flna, Stag1, Insm1, Mapk14, Sec24b, Col4a2, Fgfr1, S1pr1, Gbe1, E2f3, Fuz, Nfatc1, Epor, Wdr19, Smn1, Runx2, Tbx2, Kit, Foxf1, Cul7, Bmpr2, Mcm4, Nprl3, Intu, Piezo1,
Blm, Glrx3, Slc20a1, Mab21l2, Ikbkb, Hbb-b1, Gata1, Klf1, Stk11, Apaf1, Brd7, Lig4, Kmt2a, Cdh5, Ly6e, Runx1, C1galt1, Npm1, Plvap, Nfat5, Pkd1l1, Jup, Myb, Col4a1, Cilk1,
Cbfb, Mks1, Calr, Ambra1, Mtf1, Pbx1, Pros1, Elavl1, Xrcc4, Foxp1, Rnf4, Tmod3, Kat6a, Hoxa13, Parva, Map3k4, Rb1, Vegfc, Tcea1, Ctbp2, Epo, Dicer1, Rasa3, Jun, Cacna1c,
Vps25, Ntn1, Lig1, Asxl1, Grhl2, Katnb1, Pou2f1, Gfi1b, Palld, Pde2a, Kitl, Med31, Gjb2, Tbk1, Men1, Tie1, Mthfd2, Ncor2, Klf3, Pak1ip1, Ybx1, Sptbn1, Brd1, Lama5, Ikzf1,
Lhx2, Pbrm1, Slk, Flvcr1, Ube4b, Fes, Calcrl, Pam, Sox4, Crkl, Tsc2, Pcnt, Tacc3, Gata4, Dnmt3b, Tulp3, Jarid2, Pax3, Mecom, Nog, Grk2, Spen, Mrtfb, Tab1, Vegfa,
Trim71, Thoc1, Serpinc1, Myl2, Phox2b, Ncor1, Rictor, Nf1, Bmp10, Tgfbr3, Wt1, Hhex, Senp1, Klf2, Raf1, Cited2, Pknox1, Pkd1, Fras1, Kidins220, Ift140, Gab1, Epas1, Meis1, Hs6st1,
Psen1, Gsn, Ift38, Shox2, Sptan1, Sox18, Ggnbp2, Ncoa6, Gsk3b, Gabpa, Sufu, Picalm, Il6st, Sel1l, Pitx2, Lsr, Morf4l1, Stim1, Cr1l, Itgb1, Jak2

Set: MP:0011099 lethality throughout fetal growth and development, complete penetrance
